# asf1a

Organism: Homo sapiens
Source: Harmonizome dataset GeneRIF Biological Term Annotations
Set type: biological term
Association: gene-biological term associations from literature-supported statements describing functions of genes
Measurement: association by literature curation

anti-silencing function 1A histone chaperone. This gene encodes a member of the H3/H4 family of histone chaperone proteins and is similar to the anti-silencing function-1 gene in yeast. The protein is a key component of a histone donor complex that functions in nucleosome assembly. It interacts with histones H3 and H4, and functions together with a chromatin assembly factor during DNA replication and repair. [provided by RefSeq, Jul 2008] (NCBI Entrez Gene Database, 25842)

Genes (11):
- ASF1A (anti-silencing function 1A histone chaperone)
- UBN1 (ubinuclein 1)
- DAXX (death domain associated protein)
- CABIN1 (calcineurin binding protein 1)
- ATR (ATR checkpoint kinase)
- TLK1 (tousled like kinase 1)
- HIRA (histone cell cycle regulator)
- ASF1B (anti-silencing function 1B histone chaperone)
- CHAF1B (chromatin assembly factor 1 subunit B)
- E2F1 (E2F transcription factor 1)
- UTP3 (UTP3 small subunit processome component)
